Organism: Homo sapiens
Source: GeneSigDB
Tissue: Prostate
Study organism: Human
Platform: affy_HG-U95Av2
Source paper: PMID 12606954, table1c1

Genes (6):
KLK2, CCNB2, TMPRSS2, UGT2B15, RP11-231C14.4, KLK3

Signature: Prostate_Bigler03_6genes
Table 1. Genes on HG-U95AV2 Affymetrix oligonucleotide arrays  which had a significantly altered expression in DES *Fold induction compared with EtOH control.
